Organism: Homo sapiens
Source: MSigDB 2026.2.Hs, Human Phenotype Ontology

Members (5):
MYH11, DLG5, DAAM2, SLC22A12, IFT140

Gene list: HP_RENAL_CORTICAL_HYPERECHOGENICITY
Renal cortical hyperechogenicity. Increased echogenecity of the kidney cortex. [PMID:24235286]
Exact source: HP:0033132
